Therapeutic Target Database, clinical trial target

Drugs by highest clinical status
Phase 2: HT-100 (modulator)

Function: The phosphorylation of EPRS, induced by interferon-gamma, dissociates the protein from the aminoacyl-tRNA synthetase multienzyme complex and recruits it to the GAIT complex that binds to stem loop-containing GAIT elements in the 3'-UTR of diverse inflammatory mRNAs (such as ceruplasmin), suppressing their translation. Interferon-gamma can therefore redirect, in specific cells, the EPRS function from protein synthesis to translation inhibition. Also functions as an effector of the mTORC1 signaling pathway by promoting, through SLC27A1, the uptake of long-chain fatty acid by adipocytes. Thereby, it also plays a role in fat metabolism and more indirectly influences lifespan. Multifunctional protein which is primarily part of the aminoacyl-tRNA synthetase multienzyme complex, also know as multisynthetase complex, that catalyzes the attachment of the cognate amino acid to the corresponding tRNA in a two-step reaction: the amino acid is first activated by ATP to form a covalent intermediate with AMP and is then transferred to the acceptor end of the cognate tRNA.
Class: Carbon-oxygen ligase
Synonyms: QPRS; QARS; ProlinetRNA ligase; PIG32; GlutamatylprolyltRNA synthetase; Glutamatyl-prolyl-tRNA synthetase; GluRS; EPRS; Cell proliferationinducing gene 32 protein; Cell proliferation-inducing gene 32 protein; Bifunctional glutamate/prolinetRNA ligase; Bifunctional glutamate/proline--tRNA ligase; Bifunctional aminoacyltRNA synthetase
Gene: EPRS
Target: Bifunctional aminoacyl-tRNA synthetase (EPRS)
